Disease: factor XI deficiency
Species: Rattus norvegicus
Database: Rat Genome Database disease ontology annotations
Description: A hemophilia that is characterized by deficiency of factor XI clotting factor and mild prolonged bleeding, especially of mucosal sites following trauma, and has material basis in homozygous, compound heterozygous, or heterozygous mutation of the coagulation factor XI gene of chromosome 4q35.2.
Identifier: DOID:2229
Synonyms: congenital factor XI deficiency; F11 deficiency; F11-RELATED CONDITION; factor XI deficiencies; hemophilia C; hereditary factor XI deficiency disease
Parent terms: is a autosomal genetic disease; is a hemophilia; is a hemorrhagic disease; is a Inherited Blood Coagulation Disease; is a Coagulation Protein Disorders
Evidence codes: ISO sequence orthology; ISS sequence or structural similarity

Genes annotated directly (1):
- F11 (coagulation factor XI): ISO from CTD; ISO from OMIM; ISO from ClinVar PMID:10593931; 4 more
